Gene list: telmisartan
Species: Homo sapiens
Database: Harmonizome dataset GeneRIF Biological Term Annotations
Set type: biological term
Association: gene-biological term associations from literature-supported statements describing functions of genes
Measurement: association by literature curation

Genes (18):
CCR2, AGT, ACE, AGER, SLCO1B3, ADIPOQ, LPL, UCP3, ITGAM, TGFB1, REN, ABCG2, LEP, ITGB2, KLK3, UGT1A, ACE2, PPARG
